Disease: hereditary spherocytosis type 1
Species: Xenopus tropicalis
Database: Alliance of Genome Resources disease annotations
Description: A hereditary spherocytosis that has material basis in an autosomal dominant mutation of the ANK1 gene on chromosome 8p11.21.
Identifier: DOID:0110916
Synonyms: ANK1-RELATED CONDITION; ANK1-RELATED DISORDERS; hereditary spherocytosis 1; HS1; SPH; SPH1
Parent terms: is a autosomal dominant disease; is a autosomal recessive disease; is a hereditary spherocytosis
Evidence codes: IEA electronic annotation

Associated genes (3):
- ank1 (ankyrin 1): implicated via orthology, IEA based on ANK1 (Hsa), Ank1 (Mmu)
- add2 (adducin 2): implicated via orthology, IEA based on Add2 (Mmu)
- epb42 (Erythrocyte Membrane Protein Band 4.2): implicated via orthology, IEA based on Epb42 (Mmu)
